# mmu-miR-682

Organism: Mus musculus
Source: Enrichr library TargetScan microRNA 2017
Set type: predicted targets of a microRNA
Resource: http://www.targetscan.org/

Genes (1998):
Mrgprf, Mrps23, Tnrc6b, Nup93, Galnt1, Lgals8, Dnm3, Lin54, Alkbh5, Cux2, Tmem9, Xpo4, Cybrd1, Safb2, Pabpc4l, Bcat1, Unkl, ZNF449, Ppara, Tspyl5, Ctdspl, Ephb3, Rad51ap1, Sf3b5, Usp15,
Bcas3, Fblim1, Chst11, Inpp4b, Phf24, Calml3, Cbfb, Bach2, Nkx2-4, Insl3, Ddx17, Gramd2a, Pgam5, Dgkb, Thbs1, Slc7a8, Fut9, Gabarapl1, Tlk1, Ckap5, Cyld, Irak2, Zfp239, Ppp1r9a, Spata2,
Ppp1r12a, Nt5e, Cpeb4, Col15a1, Rab3ip, Cxcl12, Fbxl18, Flrt3, P2RY11, Dlg2, Ube2q1, Ptrh1, Kcnd2, Ak4, Sh3yl1, Gdi2, Wdr17, Sh3pxd2a, Egln3, Tmem109, Dync1li1, Sh3bgr, Mbd1, Bcdin3d, Cnpy3,
Lrrtm3, Slc12a2, Fgf2, Smyd1, Agrn, Ldaf1, Tef, Rap2a, Igsf1, C9ORF85, Man1a, Alpl, Ankrd11, Taf2, Il18bp, Tjp1, Rab22a, Pdc, Calu, Emx2, Mgll, Reck, Caprin1, D630045J12Rik, Flt1,
Sh3rf1, St3gal6, Cacna1e, Cx3cr1, Oprm1, Lmo4, Cyb5r4, Rictor, Hectd2, Btbd9, Nxf1, Glyr1, Clrn1, Bmpr1a, Ivns1abp, Cyria, Add1, Uty, Gns, Arfgap3, Slc23a1, Psme3ip1, Fam169a, Smarcc1, Zc3hc1,
Tbc1d14, Sgk3, Prkaa2, Inpp5e, Bace1, FAM205A, Naa38, Kctd8, Syt7, Slc12a6, Hbegf, Spef2, Catsper2, Nnt, Pten, BAGE5, Adcy7, Arap1, Pdlim2, Ccdc112, Wasf2, Prr7, Gen1, Rps6kb1, Tmem33,
Sox3, Slc19a1, Psen2, Fbxw11, Capn5, Grin3b, Popdc1, Esr1, Mex3c, Asb11, Paip1, Krt13, Actr1a, Eif4e, ZNF324, Dennd10, Angptl2, Eppin, Lyset, Hipk1, Maml1, Sirt5, Igf2bp2, Hrct1, Btbd7,
Atp2b1, TMEM133, Ttc4, Atp2b4, Chmp1a, Tent5a, L3mbtl4, Stmn4, Ranbp3l, Trp73, Esr2, AW554918, Snx16, Mfn2, Slc4a7, Xpnpep3, Rrh, Alcam, Usp31, Ctsb, Elovl1, Dnaja4, Camk1d, Rhbdd3, Tmem144,
Rnf213, Ablim3, Zdhhc22, Prdm8, Trim67, Fgf7, Plcb4, Dennd1b, Slc31a2, Dcun1d5, Gne, Ppm1l, Cped1, C5ORF30, Agps, Nkpd1, Ttbk2, Itga2, Tbc1d5, Rabep2, Prkg1, Poglut1, Tle5, Sec62, Itga4,
Dthd1, Tab1, Gnl1, C15ORF41, Nr3c1, Nmt1, G6pc2, Faf2, Dot1l, Plau, Cxadr, Rab11fip2, Gas2, Fermt1, Gpr173, Prrx2, Glt6d1, Tmem132e, Ggact, Patj, Golga7b, Cep97, BAGE2, Sspn, Cavin2,
Smad5, Tmem168, Sh3gl3, Ptpre, Pou3f2, Dmrt3, Vgll4, Lmo3, Fundc2, Stc2, Ppp6c, Sult4a1, Plxna2, Papola, Camkk2, Emg1, Csmd3, Pax7, Rnpepl1, Zfp704, GABPAP, Abcb10, Pym1, Ttc28, Smad9,
Rock2, Sdhaf1, Bag4, Aqp7, Reep6, Golga5, Larp1b, Rab18, Arhgef5, Gpam, Sestd1, Adat2, Hnrnpul2, C1ORF115, Nsun2, Usf1, G3bp2, Flrt1, Kcnc1, Gria3, Irag1, Polr3d, Selenop, Thsd4, Pola1,
Rnf224, Ppil2, Exoc5, Kdelr2, Ppp1r10, Kcnq5, Azin1, Kras, Ptar1, Bend4, Fam81a, Zfyve27, Efna1, Slc35f1, Synrg, Pde11a, Cd200r1l, Calm3, Pde6a, Lrtm2, Zfp36l2, Otud4, Zfp618, Gfra1, Il23r,
Rab36, Map4k5, Tafa2, Osmr, Pld5, Zdhhc20, Ndufc2, Gins3, Ctsa, Zc3h7b, Triobp, KIAA1755, Slc4a10, Cdkn2b, Kcne5, Bak1, Gng10, Zswim7, Elovl4, Itgb8, Stx6, Fxr1, ZNF362, Fate1, Agtr2,
Prrc2b, Bod1, Tusc3, Polr3g, Them4, Brap, Rubcn, Myd88, Rbm27, Ppp6r3, Dnhd1, Kdr, Kctd2, Slitrk4, Sprn, Stk32b, Vps53, Lsamp, Abhd13, Nup160, Etv3l, Fam184a, Msrb3, Eml1, Phkg2,
Pf4, Dexi, Arl6ip5, Slc10a7, Ncoa5, Poldip2, Fzd1, Tmpo, Atp2b2, Skida1, Sec63, Shroom3, Dcc, Zc3h12c, Scaf8, Tex28, Rtf1, Fryl, C1ORF198, Vangl1, Zfp93, Gxylt1, Cald1, Arhgap35, Zcchc14,
Rbfox3, Txndc5, Cldn2, Pcyt1b, Arhgap20, Kpna3, Cldn11, Prrc2c, Hdac8, Mical3, Dennd4c, Mettl21a, Creb5, Cep44, Itga6, C4ORF26, Pgbd5, Pus7, Epn2, Cep63, Irf1, Snx5, Nhs, Syt1, Mkx,
CYP2C9, Rab30, Ptpn1, Adck5, Ddhd1, B9d2, Rmnd5a, Lingo2, Enoph1, Lhfpl2, Nbr1, Hycc2, ZNF324B, Adcyap1r1, Ash2l, Setd4, LINC01565, Afg1l, Rnf14, Acvr2b, Stum, Gps1, Prickle2, Zranb1, Shisa9,
Atrn, Mul1, Cpxcr1, Atxn7l1, Pitpna, Ubfd1, C1galt1, Pknox2, Man2a1, Bccip, Slc35b4, Pdlim5, Dlc1, H3f3b, Atp4b, Parvb, Dlec1, Gid4, Itih5, Dok4, Synj1, Cdc37l1, Ubp1, Cecr2, Lox,
Egflam, Scd1, Brwd1, Art3, Prep, Tor1a, Epcam, Dynll1, Tmbim6, Cys1, Tufm, Lzts3, Cpeb1, Rgs21, Pou2f1, Morn4, Cfap44, Sf3b3, Zbtb38, Osbpl11, Rnase11, Cenpn, Setd3, Drp2, Chdh,
Dusp8, Desi2, Sertad2, Mrpl30, Cnot12, Chst3, Unc5b, Emid1, Otub2, Ctsc, Kcnn3, Rrp15, Ccl1, Tmie, Chl1, Selp, Glo1, Trappc8, Mblac2, Tnfaip2, Prrt3, Grpel2, Smpd3, Tpm4, Pappa,
Fcrla, Bcl7a, Tnnc2, Nudcd3, Cd69, Ttc9, Mfhas1, Adam12, Prnd, Ctse, Slc17a6, Tet2, Acer2, Scfd2, Ubxn7, Tmem260, Zp4-ps, Rhot1, Rtl5, Abca2, Srgap2, Chd2, Agk, Zfp148, Lonrf1,
Sgtb, Kbtbd2, Crygs, Ca5b, Cyp46a1, PCDH11Y, Tiprl, Disc1, Mlph, Ildr2, Ube2k, Ffar4, Sfmbt1, Ap1ar, Wipf3, Aqp2, Riox2, Spsb1, Zbtb24, Ostm1, Fbxo22, Nrp1, Dtx4, Sh2d1a, Atp5f1b,
Psip1, Map3k21, Alg2, Mrpl43, Pcdhb12, Slc7a6, Gpr88, Tm6sf2, Appbp2, Pikfyve, Sox6, Zfp90, Znrf1, Ppp3cb, Pigk, Ttc14, Gpihbp1, Dip2b, Adgrd1, Rassf3, Rhobtb2, Il2ra, Flvcr1, Icmt, Sf3a1,
Smim15, Cggbp1, Tob2, Brf2, Sars1, Kcnip4, Stx7, Syngr3, Galnt11, Btg1, Csnk2a1, Ddx55, Chrnb2, Abcg2, Glce, Adam22, Plxna1, Sgsm2, Rgs3, Ireb2, Cd3g, Bbx, Lefty1, Necab1, Kif3a,
Adk, Commd9, Ece2, Cers6, Usp19, Nat9, Rasgrf1, Acvr1b, Pkhd1, Masp1, Mcm5, Eif4g3, Cfap97, L3mbtl3, Gnao1, Grip2, Tmem132b, Ldlrap1, Tube1, F2rl1, Dcaf11, Mims1, Nsd3, Olr1, Pdgfra,
Reep1, Fnbp1l, Cib2, Ldoc1, Begain, Setd7, Rtl8a, Ptp4a1, Tm9sf4, Acbd6, ZFY, Rab39b, Enkur, Nefl, Tlcd4, Xiap, Ptchd4, Cpt2, Vps13d, Rhoc, Gk5, Ehmt1, Fgfr1op2, Fndc3a, Sp8,
Epm2aip1, Kbtbd8, Vgll3, Cd80, Fgf9, Cd59a, Dgat2, Cndp1, Nxph2, Ak3, Socs3, Cftr, Adamts5, Nr5a2, Cd96, Pnkd, Myod1, Denr, Myt1l, Nktr, Arhgef38, Clcn5, Atg10, Cdc73, Nphp1,
Hecw2, Vwa5a, Tab2, Gna12, Foxp2, Hdac9, Mtcl3, Phf20, Thsd7a, Ints6, Rtl8b, Ythdf2, Hpcal4, Actb, Cntd1, Pax5, Gadd45g, Ptpn9, Mxd1, Mkrn2, Paip2b, Hic2, Pirb, Rtn1, Sh3bgrl2,
Kdm5c, Il17rd, Mfsd6, Got2, Prdm10, Arhgef3, Akirin1, Atg5, Elf3, Pnoc, Ptprt, Bcl11a, Btn1a1, Psmd3, Mtmr9, Kcnj9, Scara3, Aff2, C14ORF39, Srd5a3, Ssh1, Bltp1, Cds2, Gpc4, Hs6st3,
Zp2, Arhgef33, Zfp787, Tsr1, Ptcra, Napg, Txlnb, Nkd1, Gzmb, Htr7, Snn, Ocrl, Slc11a2, Klf5, Pgr, Timm23, Camk2a, Cacna1a, Atg4c, Aqp4, Adcy9, Mlec, Phox2b, Prr27, Tbl1xr1,
Mon2, Wdr37, Cacna1b, Gnb1, Rbfox2, Tmem62, Tmed1, Naaladl2, C2ORF88, Fmo2, Ptgs2, Unc13a, Abi3bp, Trmt10a, Ccnq, Qki, Fbxw2, Prepl, Prpf40a, Mme, Ralgds, Antxr2, Trim46, Set, Hps3,
Cmtm4, Pcdh18, Ifnk, Slc13a1, Slc16a14, Csrnp3, Ilf3, Abcb8, Il7, Rimklb, Psmb2, Pip4k2b, Bbs9, Pcnp, Map3k13, Cdh13, Mospd1, Stat6, Hk1, LINC00598, mt-Tp, Lrrc26, Map3k4, Rnf6, Npc1,
Cisd3, Ccnjl, Dcbld2, Pagr1a, Arhgap12, Enthd1, Tmtc1, Fbxl17, Tmub2, Man2a2, Nipal3, Rorb, Ehhadh, Sys1, Kbtbd12, Crb3, Zc3h13, Tmem132d, Kcnk5, Tspyl4, Elp2, Adamdec1, Ralgps1, Adcy2, Lrriq3,
Rce1, Cd8b1, Xylt1, Bet1l, Lrrc40, Cnga1, Wdr6, Prkab1, Chd5, Scn2b, Rnf122, Grb2, Cd300lg, Sik2, Usp3, Neto1, Prpf18, Rassf5, Unc5c, Tmem47, Rhoa, Sh3kbp1, Crcp, Gpr153, Edar,
Wbp4, Arfgap1, Irf2bpl, Sufu, Plod2, Fam168b, Vash1, Bsdc1, Ppp2r2a, Teddm1a, Enpp4, Fzd2, Wipf1, Myo6, Itm2a, Mmp14, Lin7c, Mgat4a, Zc2hc1c, Trim2, C6ORF106, Lrp11, C22ORF46, Sgpl1, Ube2j1,
Ears2, Abca9, Lrrn3, Zfp423, C10ORF55, Cnot6, Eif2s2, Pdzd7, Yipf3, Slc30a7, Adcy1, Mageh1, Ubl3, Fam13a, Slc6a8, Ophn1, Tollip, Pcdh11x, Ndor1, Npm3, Plxna3, Yif1b, Slc16a1, Cntn3, Zic3,
Shisa7, Dph3, Lyve1, Slc14a1, Grwd1, Hgf, Ybx1, Gypa, Lef1, Nfxl1, Rab35, Gspt1, Kctd4, Zscan29, Glipr1, Ets2, Cog2, Sfxn3, Tmem43, Ino80d, Klf6, Apool, Hspa12b, Csnk1g1, Arr3,
C8ORF44, Cisd2, Ttc23, Nob1, Klhl2, Nwd2, Sh2d4b, Cct4, Clcn3, Dhx8, Cog5, Glra4, Pcmtd2, Ncam2, Pcdh15, Mbnl1, Raph1, TRIM16L, Il20, Rnf180, Nxph3, Plat, Pcdh10, Arfgef1, Bdnf,
Hpgd, Nfia, Zfp202, ZNF623, Pxdc1, Zfp263, Myt1, Lypd3, Nell2, Foxf2, Shank2, Lif, Lifr, Dnajc3, Jdp2, Gm39501, Tspan17, Usf2, Eps8l1, Coxfa4l2, Marchf3, C5ORF24, Rnf20, Eya2, Mpped2, C5ORF49,
Rrp1b, Fbxo3, Rps6ka3, Mchr1, Neurl1a, Wscd1, Oxr1, Col2a1, Zfand3, Arhgap6, Ifi44l, Synpo2, Plekha6, Pde7b, Ccdc148, Atp8a1, Nmnat2, Ypel1, Aldh3a2, Ammecr1l, Tgoln2, Cks2, Abhd17a, Aldh4a1, St6gal2,
Bivm, Pimreg, Golgb1, Pygo2, Hormad2, Exo5, Map2k7, Pptc7, Pak3, Slc30a1, Cplx1, Ube4a, Fam98b, Ryr2, Adamts3, Kif5c, Thrap3, Cops8, Dnajc18, Slc39a8, Caml, Tlk2, Themis, Fam120c, Bmpr2,
Bcl2l11, Ccdc88a, Nacc2, Usp9x, Spsb4, Apba1, Edem1, Gas7, Dnajc5, Prkaca, Ccm2, Camk2b, Dhx32, Fbxo34, Braf, Cmpk2, Med14, Mysm1, Shroom2, Nsd2, Lekr1, Aldh1a1, Cd164, Cpne8, Bpgm,
Uhmk1, Ect2, Plagl1, C16ORF72, Extl2, Kcnk10, Zdhhc7, Slc24a2, Bcorl1, BAGE3, C5ORF63, Zfyve26, Trip13, Dnajc10, Pax9, Slc15a2, C16ORF92, Ankrd40, Zzef1, Gadl1, Lcp1, Snap91, Dhx58, Dmac2, Garin4,
Fam170b, Ccng2, Ttc8, Rasgef1c, Megf11, Mr1, Pate4, Gpat4, Fndc5, Tmem248, Gabrb2, Alg5, Cerk, Nrxn3, Phf14, Efnb1, Mvb12b, Chn2, Dip2a, Ahcyl1, Trim44, Tanc2, Ski, Gabrb3, Slc6a9,
Ppp1r8, Tmcc3, Tagln, Trim16, Calm1, ZNF483, Peds1, Itpr2, Tppp, S1pr3, Oaz2, Necab3, Sptb, Pygb, Josd1, Nfatc1, Ocln, Grid1, Naa35, Rab8b, Bcl2l15, Gprin1, Pot1a, Scfd1, Zdhhc3,
Plekha5, Fastkd2, Marcks, Fgf1, Ddit4l, Chic1, Cbr4, Csmd1, Pla2g3, Ugdh, Zfp629, Klhl17, Tmem201, Rev3l, Fcho2, Myo5b, Cdk12, Il20ra, Txlna, Arrb1, Kctd1, Hnf4g, B4galnt4, Pclo, Map9,
Mtg1, Cdnf, Psmd12, Kif3b, Tmem38b, Mga, Palmd, KIAA1147, Mms22l, Prkcq, Vps26c, Gnb4, Limd1, Arpp21, Wipf2, Prpf4b, Mtmr12, Gosr1, Zdhhc21, Rabl6, Tsc22d1, Zfp366, Tlx1, Lancl3, Cpeb3,
Fam110b, Efr3b, Setd5, Hdac7, Runx1, Steap3, Dhodh, Ezr, Prph2, Zmynd11, Cbfa2t2, Arhgef12, Mtus2, Dgcr2, Maml3, Fcgr2b, Atxn1l, Prpf4, Fmod, Fzd8, Tstd2, Ino80c, PF4V1, Adnp, Sema4b,
Cacul1, Stxbp5l, Kcnh5, Setbp1, Chml, Usp30, Zfp512b, Pdk1, Capns1, Lalba, Nipbl, Ttc33, Ngf, ZNF747, Ago1, Pfn2, Bhlhb9, Ikzf4, Mknk1, Klhdc10, Gabarapl2, Col12a1, Stk39, Syt2, St8sia4,
Esrp1, Atm, Epc1, Zmat4, Smco3, Slc25a25, Zbtb4, Tram1, Napepld, Atg9b, Ubn1, Zfhx3, Smyd5, Arl4c, Gopc, Nln, Incenp, Mpp2, Fbxl2, Tmem174, Mrpl48, Brca1, Cetn2, Stxbp5, Pcsk6,
Mlh1, Bysl, Amotl1, Cd1d1, Zfp652, Fgf23, Arl8b, Or52i2, Hexim1, Kpna4, Rdh13, Ctnna1, Bsn, Cxcl11, Sec22a, Hes3, Abi2, Slc66a3, Limd2, Ppp1cb, Ryr3, Tmem50a, Zc3h6, Vps33a, Gnal,
Gars1, Stk10, Nceh1, Syt14, Tlcd5, Bdh2, Lonp2, Frmpd4, Amfr, Klhl31, Bach1, Wnk1, Fst, Nr2e3, Atp2b3, Ap2a2, Lancl1, STAG3L4, Piezo2, Rnmt, Nuak1, Usp50, LINC01465, Sdccag8, Cdc42bpa,
Pomt1, Flvcr2, Aff1, Negr1, Mef2c, Slc4a4, Shc3, Ramp1, Lcor, Spry3, Iqce, Sox9, Zdhhc15, Crebzf, BAGE4, Gask1b, Gclc, Wdr48, Tmem135, Frmd6, Kctd11, Myh10, PPAN-P2RY11, Erp44, Mbp,
Fzd4, Cenpf, Pkn3, Rer1, DNAJC25-GNG10, Disp3, C16ORF52, Wdr72, Coil, Kcnk1, Rcor1, Hacd1, Armc5, Ipmk, Dmwd, ZNF417, Tm9sf3, Tent4b, Vsig10, C15ORF38-AP3S2, Depdc1b, Clstn2, Pknox1, Acp2, C7ORF73,
Atp11a, Clock, Klf13, Plce1, Atp11c, Galnt14, Mrpl22, Mak16, Rest, Pnma8b, Psat1, Laptm5, Tbc1d1, Kidins220, Tll2, Dcp1a, Rtl6, Cnot4, Kdm2b, Chrac1, Fmnl3, Tmem220, Scaf11, Ikzf2, Dnajc6,
Klhl38, C2cd5, Aak1, Cdo1, Asah1, ZNF585B, Paxip1, Zfand6, Abl2, Gpatch8, Hhip, Ubtf, Snx2, Slc17a1, Zbtb44, Ip6k1, Adam19, Matn2, Mtfr1l, Fam149b, Ppp1r3b, Gatad2a, Nexmif, Wnk3, Sprtn,
Rims2, Kansl1, Tnpo2, Lpin1, Trim13, Anks1, Baiap2l1, Inka2, Copa, Glrx3, Arfip2, Agpat3, Vdr, Dusp10, Tmem115, Grap2, Slc2a13, Celf1, Socs5, Kctd15, Syk, Snx18, Gm21992, Slfn5, App,
Cdon, Hdac4, Macc1, Ablim2, Gmeb1, Atxn7l2, Mfsd8, Fgf18, C8ORF46, Armc8, Tbxa2r, Raver2, Fkbp1b, Filip1l, Stk35, Grik2, Yaf2, Emc10, Ctsz, Cep250, Tbc1d2b, Eif4g1, Uggt1, Slc22a5, Plxnc1,
RNF103-CHMP3, Igf1, Tfec, Dok6, Mcts1, Foxp3, Insyn2a, Chga, Snx11, Kdm6a, Tssc4, Atg14, Grhl1, Tmem123, Usp25, Lingo3, Cdc27, Kcng3, Jagn1, Ssx2ip, Abcc1, Lpp, Selenoi, Rbm14, Ppargc1b,
Phf8, Podxl, Cd2, Nfat5, Map4k4, Desi1, Pafah1b2, Ntrk3, Jmjd7, Rtn3, Cpsf7, Cd8a, Dpf1, Snx33, ZNF780A, Arf6, Tceal7, Elp3, Zbtb46, Ltk, Klhl8, C6ORF89, Atg13, Asic4, Zkscan1,
Foxf1, Dcdc5, Slc40a1, Orc4, Sdk1, Crnkl1, Marchf1, Ptger3, Pard6g, Ppp1r15b, Angpt1, C5ORF15, Sema7a, Hcfc2, Trappc10, Ppp1r3f, Zmiz1, Esrrg, Slc35h1, Fbrsl1, Plp1, Cbln3, Lyz1, Rb1cc1, Gadd45a,
Cttnbp2, Btbd1, Kdm7a, Snx13, Pcdhb7, Cers5, Rnf170, Clint1, Gpm6b, Rarres1, Rgl1, Abhd17c, Kcnma1, Lrrc8b, Nmur2, Enah, Leprotl1, Fech, Snx24, Dtx1, Pak2, Peli1, Ralgps2, Minar1, Trim62,
Cramp1, Dbh, Meox1, Zfp146, Nfyc, Marchf6, Rab6b, Tmem203, Kyat3, Plekhm3, Strn, Cd164l2, Slc18b1, Cbln2, Rab11a, Osbpl9, C8ORF44-SGK3, Bltp3a, Hoxa13, Il6st, Sms, Psen1, Sema3d, Acsl1, Zfp507,
Taf15, ZNF648, Lrp8, Krt40, Slamf7, Rnf24, Cdh11, Gnai2, Jrkl, Pter, Cep43, Slc2a12, Chmp3, Sh3bp2, Steap4, Zbtb1, Serpinb8, Mthfr, Tap1, Slc20a2, Wwc2, St8sia1, Tnni1, Hs3st5, Cdkl4,
Slc43a2, Dna2, Coa8, Apbb2, Slco1c1, Slc39a14, Gnl3l, Chek1, Dzip3, Trerf1, Stag3, Kdm2a, Dcaf10, Epc2, Klhl42, C1qtnf9, Snx20, Gpr107, Klf3, Akap13, Rbms3, Micu3, Tspan3, Nab2, Hipk3,
Jun, Sstr1, Zkscan6, Tex261, Mynn, Prkaa1, Tdp2, Fhip2a, Cript, Zfp106, Slc26a7, Tspan15, Tcf21, Prom2, Cmklr2, Phldb2, Tfdp2, Ms4a12, Mid2, Homer1, Zmym4, Kpna1, Cab39l, Kansl3, Naa25,
C9ORF3, Plekhg4, Actn1, Trem1, Sim2, Map1b, Ubr1, Zkscan3, Kcns1, Elmod2, Ube2w, Adgrg6, Capns2, Abca5, Grik5, C9orf72, Aif1l, Cttnbp2nl, Dsel, Cst7, Sema5a, C1rl, Tmod1, Plekha1, C21ORF91,
Zmym2, Scn9a, Lamp2, Afdn, Morc4, Fbxo33, Asb1, Fshb, Lrat, Lpgat1, Abr, Tmem231, Sec23a, Dffb, Mturn, Ift140, Hapln4, Elovl6, Fam20a, Pctp, Ankib1, Kcnj1, Fyb1, Klhl40, Kif21b,
Ccser2, Ccdc57, Npr3, Angel1, Fbxl3, Btbd3, Znrf3, Nr1i2, Gabpb1, Xrn1, Fbxo8, Slc25a34, Kcnq3, Mlh3, Ccnj, Cnpy4, Vezt, Lyrm4, Usp36, Evx1, Myef2, Tcp11l2, Ksr2, Capn7, Sgcd,
Igsf3, Fam91a1, Tmem209, Hnf1a, Tcirg1, Spata18, Adgrf2, Slc39a9, Zfp91, Srsf6, C5ORF51, Pou2f3, Btbd2, Mcl1, Ighmbp2, Zmiz2, Fas, Col8a2, Scn4b, Ptpmt1, Zfp654, Dnajb14, Cog4, Dcun1d4, Ssc4d,
Tmem117, Rnf125, Cops7b, Purb, Ppm1a, Mc1r, Onecut2, Dym, Fstl4, Zdhhc9, Ssh2, Ccnt2, Klhl34, Dcaf12, Hectd4, Traf3, Myo16, Ptgdr2, Sorcs1, Parm1, Prrg1, Bahcc1, Hmgcll1, Elavl1, Sash3,
Slit1, Flrt2, Tln1, Pfkfb2, Pnpla5, Atp2c1, Pank1, Cdc50b, Ola1, Map3k2, Mrtfa, Tshz2, Spty2d1, Pde8b, Hipk2, Atxn7l3b, Tram1l1, Slc7a1, Ust, Ap3d1, Slc16a6, Neurl1b, Nudt16l1, Uspl1, Ppp2ca,
Mafb, Pskh1, Ldlrad3, Ywhae, Jmy, Lysmd3, Marchf9, Cripto, Cabp5, Hoxb9, Rnf114, Sp7, U2surp, Zfx, Nptx1, Epha7, C11ORF58, Megf8, Nr4a3, Slc26a8, Cbfa2t3, Exosc8, Cadm1, Pnma2, Padi3,
Gsdma, Sgip1, Hycc1, Brox, 2900026A02Rik, Zbtb18, Tagap, Endod1, Gmfb, Prelp, Sp3, Bag5, Pdxk, Chmp1b, Cacna1c, Samtor, Vash2, Ldlrad4, Wdr7, Rgs4, Faap100, Sgcb, Lrch1, Tex15, Tnks,
Brwd3, Chd6, Asb7, Fzd3, Klhl18, Nrip3, Pdcd4, Ubn2, Hesx1, Ddx5, Rag1, Mef2a, Ccl19, Vsnl1, Ube2ql1, Fkbp7, Chmp2b, Mcmbp, Plpp3, Sntn, Lmtk2, Isoc1, Chrna4, Trabd, Ppfia3,
PLAC4, Arl13a, Agfg1, Pde7a, Ntm, Sav1, Dixdc1, Exoc4, Bub3, Nr2c2, Dnajc11, C17ORF102, Smad4, Cd3e, Tenm1, Tacc1, Mier3, Diaph2, Usp13, Pafah1b1, Spop, Ccnyl1, Fen1, Tcap, Vma21,
Eid1, Ndst3, Wt1, Coq7, Rbm7, Rbm4, Ppp3ca, Fbxo45, Ube2v2, Etf1, Ntng1, Gbp2, Cpped1, Utp15, Plekhh1, Ash1l, Spg7, Rab6a, Itgb4, Fyco1, Mlxip, Cpsf6, Abcc5, LILRB2, Mfsd2a,
Cetn1, Dmrt1, Nfib, Sepsecs, Atxn1, Eif1ax, Ap3s2, Grina, Extl3, Caskin2, Shoc2, Tdrkh, P4ha1, Smg1, Nin, Dlgap2, Zfp82, Senp6, Tnrc6c, Ice2, Phactr2, Ube2d4, Lratd2, Gapvd1, Epb41l2,
Ano5, Ivd, Spcs3, Dlx4, Adck1, Sp6, Slc6a15, Ptgfrn, Clec4e, Cdc42ep3, Zfp36l1, C22ORF39, Nod1, Synj2, Slc13a3, Slc37a2, Ccn1, Foxo3, Rcan2, Tmprss11d, Pate1, Krt32
